Organism: Homo sapiens
Source: miEAA, MNDR precursor

microRNAs (410):
hsa-mir-320e, hsa-mir-23a, hsa-mir-614, hsa-mir-222, hsa-mir-591, hsa-mir-500b, hsa-mir-1266, hsa-mir-663b, hsa-mir-1256, hsa-mir-16-1, hsa-mir-744, hsa-mir-885, hsa-mir-27a, hsa-mir-758, hsa-mir-378i, hsa-mir-527, hsa-mir-3151, hsa-let-7e, hsa-mir-139, hsa-mir-615, hsa-mir-938, hsa-mir-520b, hsa-mir-507, hsa-mir-95, hsa-mir-202,
hsa-mir-431, hsa-mir-106b, hsa-mir-511, hsa-mir-195, hsa-mir-551a, hsa-mir-548b, hsa-mir-3196, hsa-mir-324, hsa-mir-4306, hsa-mir-1227, hsa-mir-503, hsa-mir-297, hsa-mir-342, hsa-mir-619, hsa-mir-1275, hsa-mir-624, hsa-mir-449c, hsa-mir-637, hsa-mir-2861, hsa-mir-3163, hsa-mir-378h, hsa-mir-134, hsa-let-7c, hsa-mir-148b, hsa-mir-363,
hsa-mir-25, hsa-mir-33b, hsa-mir-647, hsa-mir-126, hsa-mir-326, hsa-mir-1305, hsa-mir-151b, hsa-mir-1293, hsa-mir-152, hsa-mir-30d, hsa-mir-658, hsa-mir-200c, hsa-mir-1301, hsa-mir-300, hsa-mir-210, hsa-mir-1245a, hsa-mir-497, hsa-mir-1224, hsa-mir-552, hsa-mir-636, hsa-mir-146a, hsa-mir-1180, hsa-mir-429, hsa-mir-572, hsa-mir-302f,
hsa-mir-493, hsa-mir-30b, hsa-mir-1207, hsa-mir-224, hsa-mir-499a, hsa-mir-200b, hsa-mir-487b, hsa-mir-4257, hsa-mir-22, hsa-mir-569, hsa-mir-1229, hsa-mir-599, hsa-mir-375, hsa-mir-596, hsa-mir-1297, hsa-mir-15a, hsa-mir-718, hsa-mir-384, hsa-mir-1245b, hsa-mir-190b, hsa-mir-490, hsa-mir-136, hsa-mir-650, hsa-mir-142, hsa-mir-520a,
hsa-mir-484, hsa-mir-190a, hsa-mir-450b, hsa-mir-487a, hsa-mir-517c, hsa-mir-451b, hsa-mir-422a, hsa-mir-141, hsa-mir-410, hsa-mir-34a, hsa-mir-561, hsa-mir-640, hsa-mir-520f, hsa-mir-641, hsa-mir-361, hsa-mir-655, hsa-mir-518f, hsa-mir-147b, hsa-mir-452, hsa-mir-605, hsa-mir-299, hsa-mir-544a, hsa-mir-33a, hsa-mir-584, hsa-mir-498,
hsa-mir-2355, hsa-mir-448, hsa-mir-646, hsa-mir-23b, hsa-mir-378g, hsa-mir-942, hsa-mir-454, hsa-mir-130a, hsa-mir-449b, hsa-mir-1915, hsa-mir-629, hsa-mir-331, hsa-mir-335, hsa-mir-449a, hsa-mir-99b, hsa-mir-214, hsa-mir-508, hsa-mir-513c, hsa-mir-200a, hsa-mir-330, hsa-mir-196b, hsa-mir-519c, hsa-mir-608, hsa-mir-648, hsa-let-7g,
hsa-mir-143, hsa-mir-520c, hsa-mir-205, hsa-mir-26b, hsa-mir-3940, hsa-mir-760, hsa-mir-593, hsa-mir-10a, hsa-mir-663a, hsa-mir-346, hsa-mir-1273c, hsa-mir-1228, hsa-mir-520e, hsa-mir-602, hsa-mir-592, hsa-mir-191, hsa-mir-489, hsa-mir-495, hsa-mir-185, hsa-mir-539, hsa-mir-765, hsa-mir-193a, hsa-mir-557, hsa-mir-518b, hsa-mir-338,
hsa-mir-383, hsa-mir-660, hsa-mir-575, hsa-mir-193b, hsa-mir-500a, hsa-mir-1181, hsa-mir-345, hsa-mir-21, hsa-mir-1827, hsa-mir-630, hsa-mir-616, hsa-mir-520h, hsa-mir-621, hsa-mir-371a, hsa-mir-20b, hsa-mir-455, hsa-mir-583, hsa-mir-421, hsa-mir-148a, hsa-mir-106a, hsa-mir-145, hsa-mir-93, hsa-mir-365b, hsa-mir-378a, hsa-mir-668,
hsa-mir-1286, hsa-mir-1471, hsa-mir-532, hsa-mir-548c, hsa-mir-34b, hsa-mir-1303, hsa-mir-378e, hsa-mir-1246, hsa-mir-376c, hsa-mir-362, hsa-mir-874, hsa-mir-302b, hsa-mir-339, hsa-mir-15b, hsa-mir-519e, hsa-mir-187, hsa-mir-150, hsa-mir-582, hsa-mir-133b, hsa-mir-130b, hsa-mir-376b, hsa-mir-519d, hsa-mir-204, hsa-mir-32, hsa-mir-520g,
hsa-mir-411, hsa-mir-340, hsa-mir-625, hsa-mir-377, hsa-mir-197, hsa-mir-661, hsa-mir-425, hsa-mir-199b, hsa-mir-494, hsa-mir-146b, hsa-mir-382, hsa-mir-27b, hsa-mir-519b, hsa-mir-373, hsa-mir-216b, hsa-mir-325, hsa-mir-506, hsa-mir-132, hsa-mir-92b, hsa-mir-20a, hsa-mir-1322, hsa-mir-638, hsa-mir-372, hsa-mir-301a, hsa-mir-378f,
hsa-mir-100, hsa-mir-147a, hsa-mir-1236, hsa-mir-221, hsa-mir-544b, hsa-mir-302c, hsa-mir-491, hsa-mir-570, hsa-mir-18a, hsa-mir-328, hsa-let-7i, hsa-mir-522, hsa-mir-337, hsa-mir-1234, hsa-mir-1247, hsa-mir-19a, hsa-let-7d, hsa-mir-501, hsa-mir-17, hsa-mir-944, hsa-mir-30e, hsa-mir-188, hsa-mir-34c, hsa-mir-10b, hsa-mir-657,
hsa-mir-409, hsa-mir-485, hsa-mir-1287, hsa-mir-517a, hsa-mir-2110, hsa-mir-1202, hsa-mir-633, hsa-mir-378b, hsa-mir-589, hsa-mir-127, hsa-mir-1290, hsa-mir-301b, hsa-mir-766, hsa-mir-433, hsa-mir-628, hsa-mir-1258, hsa-mir-627, hsa-mir-208b, hsa-mir-215, hsa-mir-367, hsa-mir-217, hsa-mir-652, hsa-mir-1909, hsa-mir-29a, hsa-mir-518e,
hsa-mir-526b, hsa-mir-374b, hsa-mir-144, hsa-mir-208a, hsa-mir-708, hsa-mir-3186, hsa-mir-378c, hsa-mir-611, hsa-mir-154, hsa-mir-603, hsa-mir-181d, hsa-mir-518c, hsa-mir-590, hsa-mir-30a, hsa-mir-502, hsa-mir-98, hsa-mir-598, hsa-mir-18b, hsa-mir-492, hsa-mir-505, hsa-mir-1323, hsa-mir-513b, hsa-mir-488, hsa-mir-198, hsa-mir-1299,
hsa-mir-1296, hsa-mir-483, hsa-mir-381, hsa-mir-140, hsa-mir-520d, hsa-mir-151a, hsa-mir-873, hsa-mir-617, hsa-mir-323a, hsa-mir-524, hsa-mir-1183, hsa-mir-577, hsa-mir-302a, hsa-mir-424, hsa-mir-379, hsa-mir-545, hsa-mir-107, hsa-mir-302d, hsa-mir-1469, hsa-mir-504, hsa-mir-374a, hsa-mir-96, hsa-mir-3148, hsa-mir-135b, hsa-mir-223,
hsa-mir-149, hsa-mir-659, hsa-mir-574, hsa-mir-31, hsa-mir-571, hsa-mir-423, hsa-mir-1249, hsa-mir-612, hsa-mir-933, hsa-mir-635, hsa-mir-365a, hsa-mir-642b, hsa-mir-99a, hsa-mir-370, hsa-mir-922, hsa-mir-323b, hsa-mir-642a, hsa-mir-1179, hsa-mir-542, hsa-mir-632, hsa-mir-211, hsa-mir-181c, hsa-mir-510, hsa-mir-600, hsa-mir-567,
hsa-mir-622, hsa-mir-523, hsa-mir-525, hsa-mir-1231, hsa-mir-212, hsa-mir-28, hsa-mir-1260a, hsa-mir-186, hsa-mir-125a, hsa-mir-183, hsa-mir-671, hsa-mir-769, hsa-mir-675, hsa-mir-298, hsa-mir-29c, hsa-mir-302e, hsa-mir-1271, hsa-mir-216a, hsa-mir-935, hsa-mir-155, hsa-mir-432, hsa-mir-610, hsa-mir-595, hsa-mir-654, hsa-mir-662,
hsa-mir-711, hsa-mir-320a, hsa-mir-601, hsa-mir-564, hsa-mir-767, hsa-mir-369, hsa-mir-451a, hsa-mir-182, hsa-mir-296, hsa-mir-499b

microRNA set: Drug-induced liver injury
